Organism: Macaca mulatta
Source: Gene Ontology annotations
Aspect: biological process
Evidence codes: IBA biological aspect of ancestor; IEA electronic annotation; ISS sequence or structural similarity

Genes annotated directly (1):
- SPOCK1 (SPARC (osteonectin), cwcv and kazal like domains proteoglycan 1): involved in, ISS

Genes annotated directly: involved in, IEA (18):
- CDK5R1 (cyclin dependent kinase 5 regulatory subunit 1)
- CEP85L (centrosomal protein 85 like)
- DCLK1 (doublecortin like kinase 1)
- DCX (doublecortin)
- ELP3 (elongator acetyltransferase complex subunit 3)
- GPM6A (glycoprotein M6A)
- LOC695935 (protocadherin Fat 3)
- MDGA1 (MAM domain containing glycosylphosphatidylinositol anchor 1)
- NDE1 (nudE neurodevelopment protein 1)
- NDNF
- NRP2 (neuropilin 2)
- NTRK2 (neurotrophic receptor tyrosine kinase 2)
- POMGNT2 (protein O-linked mannose N-acetylglucosaminyltransferase 2 (beta 1,4-))
- RAC1 (Rac family small GTPase 1)
- RAPGEF2 (Rap guanine nucleotide exchange factor 2)
- TUBA4A (tubulin alpha 4a)
- TUBGCP2 (tubulin gamma complex component 2)
- USP9X (ubiquitin specific peptidase 9 X-linked)

Genes annotated directly: involved in, IEA; IBA (4):
RELN, LRP12, PAFAH1B1, ASTN2

Genes annotated directly: involved in, IBA (14):
- NAV1
- SH3RF1 (SH3 domain containing ring finger 1)
- DCDC2 (doublecortin domain containing 2)
- DCC (DCC netrin 1 receptor)
- SDCCAG8 (SHH signaling and ciliogenesis regulator SDCCAG8)
- ACAP3 (ArfGAP with coiled-coil, ankyrin repeat and PH domains 3)
- TRIM46 (tripartite motif containing 46)
- ABI2 (abl interactor 2)
- DAB1 (DAB adaptor protein 1)
- ABI1 (abl interactor 1)
- KIAA0319L (KIAA0319 like)
- ABI3 (ABI family member 3)
- ERMARD (ER membrane associated RNA degradation)
- NEO1 (neogenin 1)

Genes annotated directly: involved in, IBA; IEA (4):
- ASTN1 (astrotactin 1)
- DISC1 (DISC1 scaffold protein)
- KIAA0319 (KIAA0319)
- TUBB2B

Further genes annotated to more specific terms (7):
ADAT2 LHX1 PLXNA1 PLXNA3 SEMA3E VEGFA ZMIZ1

GO term: neuron migration
The characteristic movement of an immature neuron from germinal zones to specific positions where they will reside as they mature.
Identifier: GO:0001764
Synonyms: neuron chemotaxis; neuronal migration
Parent terms: is a cell migration; part of generation of neurons
Child terms with annotated genes: gonadotrophin-releasing hormone neuronal migration to the hypothalamus (5); motor neuron migration (3); radial glia-guided pyramidal neuron migration (2)
